Organism: Homo sapiens
Source: Enrichr library Orphanet Augmented 2021
Set type: genes associated with a disease
Resource: http://www.orphadata.org/

Genes (101):
- ADAMTS12 (ADAM metallopeptidase with thrombospondin type 1 motif 12)
- ADAMTSL1 (ADAMTS like 1)
- ADGRL2 (adhesion G protein-coupled receptor L2)
- AMOTL2 (angiomotin like 2)
- ANGPTL2 (angiopoietin like 2)
- ANTXR1 (ANTXR cell adhesion molecule 1)
- BGN (biglycan)
- BOC (BOC cell adhesion associated, oncogene regulated)
- CACNA2D1 (calcium voltage-gated channel auxiliary subunit alpha2delta 1)
- CALD1 (caldesmon 1)
- CCN1 (cellular communication network factor 1)
- CCN2 (cellular communication network factor 2)
- CDH11 (cadherin 11)
- CHST3 (carbohydrate sulfotransferase 3)
- COL12A1 (collagen type XII alpha 1 chain)
- COL14A1 (collagen type XIV alpha 1 chain)
- COL16A1 (collagen type XVI alpha 1 chain)
- COL1A1 (collagen type I alpha 1 chain)
- COL1A2 (collagen type I alpha 2 chain)
- COL21A1 (collagen type XXI alpha 1 chain)
- COL3A1 (collagen type III alpha 1 chain)
- COL4A1 (collagen type IV alpha 1 chain)
- COL4A2 (collagen type IV alpha 2 chain)
- COL5A1 (collagen type V alpha 1 chain)
- COL5A2 (collagen type V alpha 2 chain)
- COL6A1 (collagen type VI alpha 1 chain)
- CPE (carboxypeptidase E)
- CXCL12 (C-X-C motif chemokine ligand 12)
- DDR2 (discoidin domain receptor tyrosine kinase 2)
- DENND2B (DENN domain containing 2B)
- DKK3 (dickkopf Wnt signaling pathway inhibitor 3)
- DPYSL3 (dihydropyrimidinase like 3)
- EDIL3 (EGF like and discoidin domains 3)
- EDNRA (endothelin receptor type A)
- EFEMP1 (EGF-like fibulin extracellular matrix protein 1)
- EGFR (epidermal growth factor receptor)
- FAT4 (FAT atypical cadherin 4)
- FBLN1 (fibulin 1)
- FBN1 (fibrillin 1)
- FBXL7 (F-box and leucine rich repeat protein 7)
- FERMT2 (FERM domain containing kindlin 2)
- FIBIN (fin bud initiation factor homolog)
- FN1 (fibronectin 1)
- FRZB (frizzled related protein)
- FSTL1 (follistatin like 1)
- GJA1 (gap junction protein alpha 1)
- GLT8D2 (glycosyltransferase 8 domain containing 2)
- GNG12 (G protein subunit gamma 12)
- GPC6 (glypican 6)
- GPX8 (glutathione peroxidase 8 (putative))
- HMCN1 (hemicentin 1)
- HTRA1 (HtrA serine peptidase 1)
- IGFBP5 (insulin like growth factor binding protein 5)
- ISLR (immunoglobulin superfamily containing leucine rich repeat)
- KCNJ8 (potassium inwardly rectifying channel subfamily J member 8)
- KIRREL1 (kirre like nephrin family adhesion molecule 1)
- LAMB1 (laminin subunit beta 1)
- LIFR (LIF receptor subunit alpha)
- LMOD1 (leiomodin 1)
- LRIG3 (leucine rich repeats and immunoglobulin like domains 3)
- LUM (lumican)
- MFAP2 (microfibril associated protein 2)
- MMP2 (matrix metallopeptidase 2)
- MPDZ (multiple PDZ domain crumbs cell polarity complex component)
- MXRA5 (matrix remodeling associated 5)
- NFATC4 (nuclear factor of activated T cells 4)
- NID2 (nidogen 2)
- PALLD (palladin, cytoskeletal associated protein)
- PAMR1 (peptidase domain containing associated with muscle regeneration 1)
- PARVA (parvin alpha)
- PCDH18 (protocadherin 18)
- PCDH7 (protocadherin 7)
- PDGFRA (platelet derived growth factor receptor alpha)
- PDZRN3 (PDZ domain containing ring finger 3)
- PLS3 (plastin 3)
- POSTN (periostin)
- PPP1R3C (protein phosphatase 1 regulatory subunit 3C)
- PRICKLE2 (prickle planar cell polarity protein 2)
- PRKG1 (protein kinase cGMP-dependent 1)
- PRRX1 (paired related homeobox 1)
- PTPN21 (protein tyrosine phosphatase non-receptor type 21)
- PTPRG (protein tyrosine phosphatase receptor type G)
- PXDN (peroxidasin)
- RBFOX2 (RNA binding fox-1 homolog 2)
- RND3 (Rho family GTPase 3)
- SCARA3 (scavenger receptor class A member 3)
- SFRP1 (secreted frizzled related protein 1)
- SH3D19 (SH3 domain containing 19)
- SLIT2 (slit guidance ligand 2)
- SMARCA1 (SNF2 related chromatin remodeling ATPase 1)
- SNAI2 (snail family transcriptional repressor 2)
- SRPX (sushi repeat containing protein X-linked)
- SULF1 (sulfatase 1)
- SVEP1 (sushi, von Willebrand factor type A, EGF and pentraxin domain containing 1)
- SYDE1 (synapse defective Rho GTPase activating protein 1)
- TEAD1 (TEA domain transcription factor 1)
- THY1 (Thy-1 cell surface antigen)
- TIMP3 (TIMP metallopeptidase inhibitor 3)
- TMEM47 (transmembrane protein 47)
- WNT5A (Wnt family member 5A)
- YAP1 (Yes1 associated transcriptional regulator)

Gene list: Mandibulofacial dysostosis with alopecia ORPHA:443995
